# multiciliated columnar cell of tracheobronchial tree, trachea

Organism: Homo sapiens
Source: Human Reference Atlas ASCT+B tables
Organ: trachea

Gene markers (9):
CDH1, DYNLRB2, ELF3, EPCAM, FOXJ1, FXYD3, RSPH1, TSPAN1, TUBB4B

Protein markers (4):
- CDH1 (cadherin 1)
- CDHR4 (cadherin related family member 4)
- CDHR3 (cadherin related family member 3)
- FOXJ1 (forkhead box J1)

Located in: tracheal epithelium
